Brd2
Mus musculus, miEAA, TransmiR Transcription factors precursor

microRNAs (178):
mmu-let-7f-2, mmu-let-7g, mmu-let-7i, mmu-mir-101a, mmu-mir-101c, mmu-mir-103-2, mmu-mir-106b, mmu-mir-12187, mmu-mir-12188, mmu-mir-12197, mmu-mir-1291, mmu-mir-1306, mmu-mir-130a, mmu-mir-140, mmu-mir-142a, mmu-mir-148a, mmu-mir-148b, mmu-mir-15b, mmu-mir-16-2, mmu-mir-1843b, mmu-mir-186, mmu-mir-1893, mmu-mir-1894, mmu-mir-1930, mmu-mir-1934,
mmu-mir-1938, mmu-mir-1949, mmu-mir-1954, mmu-mir-1956, mmu-mir-195a, mmu-mir-1960, mmu-mir-1962, mmu-mir-1964, mmu-mir-1981, mmu-mir-1982, mmu-mir-207, mmu-mir-210, mmu-mir-22, mmu-mir-25, mmu-mir-301a, mmu-mir-3062, mmu-mir-3064, mmu-mir-3066, mmu-mir-3068, mmu-mir-3076, mmu-mir-3077, mmu-mir-3082, mmu-mir-3084-2, mmu-mir-3091, mmu-mir-3098,
mmu-mir-30c-1, mmu-mir-30e, mmu-mir-3112, mmu-mir-3113, mmu-mir-32, mmu-mir-320, mmu-mir-33, mmu-mir-330, mmu-mir-3473c, mmu-mir-3473d, mmu-mir-3473g, mmu-mir-3535, mmu-mir-3569, mmu-mir-3572, mmu-mir-3618, mmu-mir-423, mmu-mir-484, mmu-mir-497a, mmu-mir-497b, mmu-mir-5104b, mmu-mir-5112, mmu-mir-5121, mmu-mir-5122, mmu-mir-5132, mmu-mir-5133,
mmu-mir-5615-1, mmu-mir-5620, mmu-mir-5621, mmu-mir-5623, mmu-mir-598, mmu-mir-6236, mmu-mir-6345, mmu-mir-6371, mmu-mir-6376, mmu-mir-6399, mmu-mir-6409, mmu-mir-6516, mmu-mir-664, mmu-mir-674, mmu-mir-677, mmu-mir-678, mmu-mir-686, mmu-mir-6898, mmu-mir-6899, mmu-mir-6900, mmu-mir-6902, mmu-mir-6905, mmu-mir-6907, mmu-mir-6910, mmu-mir-6912,
mmu-mir-6913, mmu-mir-6920, mmu-mir-6921, mmu-mir-6926, mmu-mir-6928, mmu-mir-6932, mmu-mir-6935, mmu-mir-6938, mmu-mir-6942, mmu-mir-6943, mmu-mir-6946, mmu-mir-6947, mmu-mir-6948, mmu-mir-695, mmu-mir-6951, mmu-mir-6954, mmu-mir-6958, mmu-mir-697, mmu-mir-6975, mmu-mir-6984, mmu-mir-6986, mmu-mir-6988, mmu-mir-6994, mmu-mir-6996, mmu-mir-7003,
mmu-mir-7006, mmu-mir-7019, mmu-mir-702, mmu-mir-7021, mmu-mir-7024, mmu-mir-7026, mmu-mir-7027, mmu-mir-7029, mmu-mir-7036a, mmu-mir-7037, mmu-mir-7038, mmu-mir-7049, mmu-mir-7059, mmu-mir-706, mmu-mir-7064, mmu-mir-7065, mmu-mir-7067, mmu-mir-7068, mmu-mir-7069, mmu-mir-707, mmu-mir-7071, mmu-mir-7073, mmu-mir-7075, mmu-mir-7079, mmu-mir-7081,
mmu-mir-7082, mmu-mir-709, mmu-mir-7090, mmu-mir-718, mmu-mir-719, mmu-mir-7219, mmu-mir-7237, mmu-mir-7650, mmu-mir-7653, mmu-mir-7654, mmu-mir-7658, mmu-mir-7666, mmu-mir-7667, mmu-mir-7669, mmu-mir-7670, mmu-mir-7674, mmu-mir-7687, mmu-mir-7a-1, mmu-mir-8092, mmu-mir-8093, mmu-mir-8094, mmu-mir-8099-1, mmu-mir-8102, mmu-mir-8107, mmu-mir-8112,
mmu-mir-8114, mmu-mir-93, mmu-mir-98
